# negative regulation of cell communication

Organism: Danio rerio
Source: Gene Ontology annotations
Aspect: biological process
Further genes annotated only to more specific terms: 342
Evidence codes: IEA electronic annotation

Any process that decreases the frequency, rate or extent of cell communication. Cell communication is the process that mediates interactions between a cell and its surroundings. Encompasses interactions such as signaling or attachment between one cell and another cell, between a cell and an extracellular matrix, or between a cell and any other aspect of its environment.

Genes annotated directly (2):
- ptena (phosphatase and tensin homolog A): involved in, IEA
- ptenb (phosphatase and tensin homolog B): involved in, IEA

Identifier: GO:0010648
Parent terms: is a regulation of cell communication; is a negative regulation of cellular process
Regulates: negatively regulates cell communication
Child terms with annotated genes: negative regulation of signal transduction (338); negative regulation of hormone secretion (1); negative regulation of synaptic transmission (4)
